Organism: Homo sapiens
Source: ChEA3 tissue library, circulatory
Content: genes co-expressed with the factor in samples of this tissue

Co-expressed genes (300):
MLST8, TMUB1, ATP5F1D, BSG, OTUD5, ABHD14B, SIX5, SLC25A39, SNRNP70, CCDC22, INTS11, IRF3, PAQR6, VPS28, CSNK1G2, CNPPD1, UBALD1, SLC2A4RG, FAM174C, MAP2K2, WASH3P, CCDC106, RALY, FO538757.1, SH3GLB2,
CAPNS1, UCK1, EPN1, DGCR6L, NSMF, ZFTRAF1, POLR2E, GPS1, RBM42, FASTK, SMG9, STARD3, NAA80, RING1, SLC66A2, TMEM259, MAP1LC3A, TAB1, TELO2, WASH7P, RPL8, RHOT2, PPP1R16A, PTOV1, FAM50A,
CCDC124, ZNF580, TAF6, ARF5, GPR137, H1-10, HMG20B, RABL6, CUEDC1, CDK16, NAT14, PMVK, GLI4, BRAT1, HCN3, DNTTIP1, MPND, RAB11B, RAB1B, GNB2, FPGS, GALNS, JMJD8, GAS2L1, RTL8A,
GPX4, UCKL1, NELFB, SLC4A2, RNF220, FKBP8, C8orf82, SMARCB1, TBC1D25, DPP7, RNF187, BBLN, RCCD1, MRPL12, ANAPC2, DNAAF3, FBXO17, REEP4, RNPEPL1, CTDNEP1, KIFC2, TRIP10, TLE5, TBC1D17, EXOC3,
CTSD, CNTROB, MED16, SHARPIN, RUSC1, MOSPD3, MGAT4B, PRR36, PGAP3, PIGT, SDHAF1, SYNGR2, MSRB1, FAAP20, ADAT3, CCHCR1, STK11IP, SSH3, MYG1, ABHD12, ACD, RHBDD2, TAF6L, USP21, SLC35H1,
CENPT, CLCN7, PTGES2, SDF4, DUS1L, TOM1, AKT1S1, PRKRIP1, MRPS34, NCKIPSD, WASHC1, ASB13, CPSF4, DMAP1, PORCN, ATP6V0E2, MLF2, ARMC7, ZDHHC12, RNF126, CEP131, SNX8, INO80E, KPTN, ISYNA1,
IL17RC, OGFOD3, TEX264, PRPF6, TSEN34, LDOC1, PTDSS2, MRPL4, PPFIA3, SNORC, SHC1, TKFC, LRFN1, CROCC, KLHL17, ZNF76, SPSB2, ABHD16B, ATG4B, SSNA1, CLPP, FAM229A, MCAT, SHKBP1, LMF2,
ADISSP, UNC119, SLC25A1, PAK4, ADCK5, SLC66A1, ZNF428, GFER, SLC39A3, PUSL1, TCF25, NME3, ARRDC1, TUBG2, CIZ1, DECR2, ZNF784, ZNF575, SLC75A1, MAF1, PRR7, SH2B2, TRABD, LRFN4, RHOD,
CCS, ABHD8, TCEA2, MAP7D1, PYGO2, CRAT, HRAS, UBTF, RIBC1, KATNB1, TMEM54, SAC3D1, PTPA, ZNF446, C1orf159, TMEM161A, WRAP73, PLEKHM2, WASH2P, RPS2, RASSF7, MRPL38, NR2F6, C6orf136, AC002398.9,
SPATA20, POLRMT, CIB2, CTSA, SLC39A1, KRI1, NRSN2, FIZ1, DDRGK1, ERI3, FZR1, PRDX5, ECI1, RHOV, SAMD10, EMC9, GSK3A, TMEM86B, HSD17B14, GNAS, CLPTM1, NME4, GRK2, SYMPK, PPP2R1A,
HSF1, ENDOG, PYCR2, MZT2B, ABCF3, MEN1, HSPBP1, KAT2A, PEPD, NDUFS8, NUBP2, H2AJ, IDH3G, R3HDM4, IKBKG, ASIC3, AURKAIP1, TESK1, COMTD1, CD320, PAXX, SLC25A11, SSBP4, COASY, SLC45A1,
TAFAZZIN, ARHGAP33, DOHH, CDK5RAP3, DEF8, NDUFV1, SIRT3, HGH1, ERCC1, IRAK1, HINT2, PNKP, ADRM1, NDUFB11, ALDH4A1, MRPL28, YIF1B, GPAA1, ZGPAT, SCAMP4, STUB1, PPM1J, CDK11B, FBXL6, FAHD2CP

Transcription factor: USF2 (upstream transcription factor 2, c-fos interacting)
